Gene set: PMC10042141-Table 8.XLSX-ROS Related Genes-Id ROS1
Species: Homo sapiens
Database: Enrichr library Rummagene kinases
Study: PMC10042141
Set type: gene sets mined from supplementary tables of open-access papers
Resource: https://rummagene.com/

Genes (54):
- ADORA2A (adenosine A2a receptor)
- BAAT (bile acid-CoA:amino acid N-acyltransferase)
- BIRC3 (baculoviral IAP repeat containing 3)
- CAMK1G (calcium/calmodulin dependent protein kinase IG)
- CCL26 (C-C motif chemokine ligand 26)
- CCN2 (cellular communication network factor 2)
- CCR7 (C-C motif chemokine receptor 7)
- CD80 (CD80 molecule)
- CLEC4E (C-type lectin domain family 4 member E)
- CRLF2 (cytokine receptor like factor 2)
- CSF2 (colony stimulating factor 2)
- CSF3 (colony stimulating factor 3)
- CXCL1 (C-X-C motif chemokine ligand 1)
- CXCL11 (C-X-C motif chemokine ligand 11)
- CXCL13 (C-X-C motif chemokine ligand 13)
- CXCL2 (C-X-C motif chemokine ligand 2)
- CXCL3 (C-X-C motif chemokine ligand 3)
- CYP3A5 (cytochrome P450 family 3 subfamily A member 5)
- EDN1 (endothelin 1)
- EREG (epiregulin)
- F2RL1 (F2R like trypsin receptor 1)
- FCGR3A (Fc gamma receptor IIIa)
- FCGR3B (Fc gamma receptor IIIb)
- HCAR2 (hydroxycarboxylic acid receptor 2)
- HCAR3 (hydroxycarboxylic acid receptor 3)
- IDO1 (indoleamine 2,3-dioxygenase 1)
- IFNB1 (interferon beta 1)
- IL10 (interleukin 10)
- IL23A (interleukin 23 subunit alpha)
- IL6 (interleukin 6)
- MAS1 (MAS1 proto-oncogene, G protein-coupled receptor)
- NDUFA7 (NADH:ubiquinone oxidoreductase subunit A7)
- NECTIN4 (nectin cell adhesion molecule 4)
- NEU4 (neuraminidase 4)
- NFKBIZ (NFKB inhibitor zeta)
- NR4A1 (nuclear receptor subfamily 4 group A member 1)
- NR4A2 (nuclear receptor subfamily 4 group A member 2)
- NR4A3 (nuclear receptor subfamily 4 group A member 3)
- P2RX7 (purinergic receptor P2X 7)
- PAK5 (p21 (RAC1) activated kinase 5)
- PDE4B (phosphodiesterase 4B)
- PDXP (pyridoxal phosphatase)
- PLAT (plasminogen activator, tissue type)
- PTGES (prostaglandin E synthase)
- PTGS2 (prostaglandin-endoperoxide synthase 2)
- REL (REL proto-oncogene, NF-kB subunit)
- RSAD2 (radical S-adenosyl methionine domain containing 2)
- SERPINB3 (serpin family B member 3)
- SERPINB4 (serpin family B member 4)
- SLC16A10 (solute carrier family 16 member 10)
- STAT4 (signal transducer and activator of transcription 4)
- TAS1R3 (taste 1 receptor member 3)
- TNFSF10 (TNF superfamily member 10)
- VIPR2 (vasoactive intestinal peptide receptor 2)
